Organism: Caenorhabditis elegans
Source: Gene Ontology annotations
Aspect: biological process
Evidence codes: IBA biological aspect of ancestor

Genes annotated directly: involved in, IBA (6):
F28C10.3 let-363 R04A9.7 rskn-1 rskn-2 rsks-1

GO term: TORC1 signaling
A series of intracellular molecular signals mediated by TORC1; TOR (target of rapamycin) in complex with at least Raptor (regulatory-associated protein of TOR), or orthologs of, and other signaling components.
Identifier: GO:0038202
Synonyms: TORC1 signal transduction
Parent terms: is a TOR signaling
